Organism: Drosophila melanogaster
Source: Gene Ontology annotations
Aspect: biological process
Evidence codes: IBA biological aspect of ancestor; IDA direct assay; IEA electronic annotation; IGI genetic interaction; IMP mutant phenotype

Genes annotated directly (69):
- Ank2 (Ankyrin 2): involved in, IMP PMID:22939627
- Arr2 (Arrestin 2): involved in, IMP PMID:22939627
- ato (atonal): involved in, IMP PMID:10934246; IMP PMID:12203727
- Atpalpha (Na pump alpha subunit): involved in, IMP PMID:23248276
- Bmcp (bmcp): involved in, IMP PMID:22939627
- btv (beethoven): involved in, IMP PMID:10934246; IMP PMID:12642657
- bw (brown): involved in, IMP PMID:22939627
- Cad99C (Cadherin 99C): involved in, IMP PMID:27331610
- Cam (Calmodulin): involved in, IMP PMID:22939627
- CAP (CAP): involved in, IMP PMID:23293294
- CG1103 (uncharacterized protein): involved in, IEA
- CG12206 (uncharacterized protein): involved in, IEA
- CG14636 (uncharacterized protein): involved in, IMP PMID:22939627
- CG31559 (uncharacterized protein): involved in, IEA
- CG8086 (uncharacterized protein): involved in, IMP PMID:22939627
- CG9313 (uncharacterized protein): involved in, IMP PMID:22939627
- ck (crinkled): involved in, IMP PMID:15886106; IMP PMID:27331610; IBA; IEA
- ct (cut): involved in, IMP PMID:18820445
- DCX-EMAP (Doublecortin-domain-containing echinoderm-microtubule-associated protein): involved in, IMP PMID:20975667
- Dhc1 (Dynein heavy chain 1): involved in, IMP PMID:22939627
- Dhc36C (Dynein heavy chain at 36C): involved in, IMP PMID:22939627
- Dhc93AB (Dynein heavy chain at 93AB): involved in, IMP PMID:22939627
- dia (diaphanous): involved in, IMP PMID:19102128; IMP PMID:20624953
- Dnaaf4 (Dynein axonemal assembly factor 4): involved in, IMP PMID:22939627
- Dnaaf5 (Dynein axonemal assembly factor 5): involved in, IMP PMID:25232951
- Dnai2 (dynein, axonemal, intermediate chain 2): involved in, IMP PMID:22939627
- drk (downstream of receptor kinase): involved in, IDA PMID:30610177
- Eb1 (Eb1): involved in, IMP PMID:15591130
- f (forked): involved in, IMP PMID:19102128
- Fitm (Fat storage inducing transmembrane protein): involved in, IMP PMID:28067622
- gl (glass): involved in, IMP PMID:22939627
- iav (inactive): involved in, IMP PMID:15483124; IMP PMID:16819519; IMP PMID:19666538
- inaD (inactivation no afterpotential D): involved in, IMP PMID:22939627
- INPP5E (Inositol polyphosphate 5-phosphatase E): involved in, IMP PMID:26723017; IBA
- Ir75a (Ionotropic receptor 75a): involved in, IMP PMID:22939627
- Kap3 (Kinesin associated protein 3): involved in, IMP PMID:14521834
- Klp64D (Kinesin-like protein at 64D): involved in, IMP PMID:14521834
- ktub (king tubby): involved in, IMP PMID:24068974
- nan (nanchung): involved in, IMP PMID:12819662; IMP PMID:16819519; IMP PMID:19666538
- nompA (no mechanoreceptor potential A): involved in, IMP PMID:10934246; IMP PMID:11239432; IMP PMID:12642657
- nompB (no mechanoreceptor potential B): involved in, IMP PMID:10934246; IMP PMID:14521833
- nompC (no mechanoreceptor potential C): involved in, IMP PMID:10934246; IMP PMID:12642657; IMP PMID:16819519; IMP PMID:19666538; 1 more
- nrv2 (nervana 2): involved in, IMP PMID:23248276
- nrv3 (nervana 3): involved in, IMP PMID:23248276
- para (paralytic): involved in, IMP PMID:37328295
- Plp (Pericentrin-like protein): involved in, IMP PMID:15184400
- rdgA (retinal degeneration A): involved in, IMP PMID:22939627
- rempA (reduced mechanoreceptor potential A): involved in, IMP PMID:10934246; IMP PMID:19097904
- Rfx (Rfx): involved in, IMP PMID:12403718
- Rh5 (Rhodopsin 5): involved in, IMP PMID:22939627
- Rh6 (Rhodopsin 6): involved in, IMP PMID:22939627
- Root (Rootletin): involved in, IMP PMID:26483560
- salm (spalt major): involved in, IGI with salr PMID:11934862; IMP PMID:12925729
- salr (spalt-related): involved in, IGI with salm PMID:11934862; IMP PMID:12925729
- Sans (Scaffold protein containing ankyrin repeats and SAM domain): involved in, IMP PMID:27331610
- sei (seizure): involved in, IMP PMID:22939627
- sosie (sosie): involved in, IMP PMID:22939627
- stops (slow termination of phototransduction): involved in, IMP PMID:22939627
- tilB (touch insensitive larva B): involved in, IMP PMID:10934246; IMP PMID:12642657; IMP PMID:20215474
- tko (technical knockout): involved in, IMP PMID:11560901
- Tmhs (Tetraspan membrane protein in hair cell stereocilia): involved in, IMP PMID:19102128; IBA
- tous (testes of unusual size): involved in, IMP PMID:22939627
- trp (transient receptor potential): involved in, IMP PMID:22939627
- trpl (transient receptor potential-like): involved in, IMP PMID:22939627
- Ubr3 (Ubr3 ubiquitin ligase): involved in, IMP PMID:27331610
- unc (uncoordinated): involved in, IMP PMID:10934246
- wtrw (water witch): involved in, IMP PMID:22939627
- zip (zipper): involved in, IMP PMID:27331610
- Zmynd10 (Zinc finger MYND-type containing 10): involved in, IMP PMID:22939627

Further genes annotated to more specific terms (1):
- hmw (hemingway)

GO term: sensory perception of sound
The series of events required for an organism to receive an auditory stimulus, convert it to a molecular signal, and recognize and characterize the signal. Sonic stimuli are detected in the form of vibrations and are processed to form a sound.
Identifier: GO:0007605
Synonyms: hearing; perception of sound
Parent terms: is a sensory perception of mechanical stimulus
Child terms with annotated genes: detection of mechanical stimulus involved in sensory perception of sound (3)
